Compounds and their targets, DGIdb
Organism: Homo sapiens

Y-RFRP-3: NPFFR1 (agonist; GuideToPharmacology); NPFFR2 (agonist; GuideToPharmacology)
AC262970: NPFFR1 (inhibitor; GuideToPharmacology)
AC262620: NPFFR1 (inhibitor; GuideToPharmacology)
DNPA: NPFFR2 (agonist; GuideToPharmacology)
[3H]EYF: NPFFR2 (agonist; GuideToPharmacology)
[125I]EYF: NPFFR2 (agonist; GuideToPharmacology)
AC263093: NPFFR2 (agonist; GuideToPharmacology)
RFRP-3: NPFFR2 (agonist; GuideToPharmacology); NPFFR1 (agonist; GuideToPharmacology)
[125I]NPFF: NPFFR2 (agonist; GuideToPharmacology); NPFFR1 (agonist; GuideToPharmacology)
COMPOUND 46 [PMID: 25268943]: NPFFR2 (inhibitor; GuideToPharmacology); NPFFR1 (inhibitor; GuideToPharmacology)
RF9: NPFFR2 (inhibitor; GuideToPharmacology); NPFFR1 (inhibitor; GuideToPharmacology)
NSC348884: NPM1 (CIViC)
NUCLEOLIN ANTAGONIST IPP-204106N: NPM1 (TTD); NCL (TTD, TdgClinicalTrial)
IV FLUID: NPPA (NCI)
ERYTHRITYL TETRANITRATE: NPR1 (TEND, TdgClinicalTrial); NPR2 (TEND, TdgClinicalTrial); GC (TTD)
ULARITIDE: NPR1 (TTD)
PL-3994 NPR-A: NPR1 (TTD)
NESIRITIDE: NPR1 (agonist; ChEMBL, GuideToPharmacology, TEND, TTD, TdgClinicalTrial); NPR2 (TEND, TdgClinicalTrial); NPR3 (TEND, TdgClinicalTrial)
DENDROASPIS NATRIURETIC PEPTIDE: NPR1 (agonist; GuideToPharmacology)
MUTANT ANP: NPR1 (agonist; GuideToPharmacology)
SANP: NPR1 (agonist; GuideToPharmacology)
[125I]ANP (HUMAN): NPR1 (agonist; GuideToPharmacology); NPR3 (GuideToPharmacology)
CENDERITIDE: NPR1 (agonist; GuideToPharmacology, TTD); NPR2 (agonist; GuideToPharmacology, TTD, TdgClinicalTrial)
ATRIAL NATRIURETIC PEPTIDE: NPR1 (agonist; GuideToPharmacology, TdgClinicalTrial); NPR2 (TdgClinicalTrial); NPR3 (TdgClinicalTrial)
A-71915: NPR1 (inhibitor; GuideToPharmacology)
ANANTIN: NPR1 (inhibitor; GuideToPharmacology)
[ASU7,23']β-ANP-(7-28): NPR1 (inhibitor; GuideToPharmacology)
[125I]CNP (HUMAN): NPR2 (GuideToPharmacology)
VOSORITIDE: NPR2 (agonist, binder; ChEMBL, GuideToPharmacology); NPPC (TTD)
CARPERITIDE: NPR2 (agonist; ChEMBL); NPR1 (agonist; ChEMBL); NPR3 (agonist; ChEMBL)
C-TYPE NATRIURETIC PEPTIDE: NPR2 (agonist; GuideToPharmacology)
PEPTIDE P19 [PMID: 15652659]: NPR2 (inhibitor; GuideToPharmacology)
COMPOUND C10 [PMID: 24297249]: NPR2 (inhibitor; GuideToPharmacology)
[SER11](N-CNP,C-ANP)PBNP2-15: NPR2 (inhibitor; GuideToPharmacology)
HS-142-1: NPR2 (inhibitor; GuideToPharmacology); NPR1 (inhibitor; GuideToPharmacology)
ANX-042: NPR3 (TTD)
CANF4-23: NPR3 (agonist; GuideToPharmacology)
PL-3994: NPR3 (agonist; GuideToPharmacology); NPR1 (agonist; ChEMBL, GuideToPharmacology, TTD, TdgClinicalTrial)
OSTEOCRIN: NPR3 (inhibitor; GuideToPharmacology)
AP811: NPR3 (inhibitor; GuideToPharmacology)
